# ketotifen

Organism: Homo sapiens
Source: DSigDB
Evidence: approved drug, PubChem bioassay activity

Targets (17):
- HTR2C (5-hydroxytryptamine receptor 2C): IC50 0.16 uM; Ki 0.19953 uM
- CHRM1 (cholinergic receptor muscarinic 1): IC50 1.112 uM
- CHRM2 (cholinergic receptor muscarinic 2): IC50 0.838 uM
- DRD1 (dopamine receptor D1): IC50 0.872 uM; Potency 1.9953 uM
- ADRA2A (adrenoceptor alpha 2A): IC50 2.187 uM
- CHRM4 (cholinergic receptor muscarinic 4): IC50 1.009 uM
- DRD3 (dopamine receptor D3): IC50 1.963 uM
- HTR2A (5-hydroxytryptamine receptor 2A): Ki 0.01585 uM; IC50 0.031 uM
- HTR2B (5-hydroxytryptamine receptor 2B): Ki 0.03162 uM; IC50 0.046 uM
- HRH2 (histamine receptor H2): IC50 4.129 uM
- CYP2D6 (cytochrome P450 family 2 subfamily D member 6 (gene/pseudogene)): Potency 3.1623 uM; Potency 5.0119 uM; Potency 7.9433 uM
- CHRM5 (cholinergic receptor muscarinic 5): IC50 0.374 uM
- ADRA2B (adrenoceptor alpha 2B): IC50 0.71 uM
- HTR6 (5-hydroxytryptamine receptor 6): IC50 1.141 uM
- ADRA1D (adrenoceptor alpha 1D): IC50 3.727 uM
- HRH1 (histamine receptor H1): Ki 0.000158 uM; IC50 0.001 uM; IC50 0.00119 uM
- CHRM3 (cholinergic receptor muscarinic 3): IC50 2.209 uM
